decreased nucleosome occupancy at centromere central core
Schizosaccharomyces pombe, PomBase single-locus phenotype annotations

A cellular process phenotype observed in the vegetative growth phase of the life cycle in which nucleosome occupancy is lower than normal in the central core of the centromeric regions. Nucleosome occupancy measures the tendency for DNA in a given region to be packaged into nucleosomes.

Identifier: FYPO:0005524
Synonyms: decreased nucleosome occupancy at centromere central core during vegetative growth; decreased nucleosome occupancy in centromere central core; reduced nucleosome occupancy at centromere central core
Parent terms: is a decreased nucleosome occupancy

Genes whose perturbation gives this phenotype (1):
- hrp3 (CHD family chromatin remodeller Hrp3): hrp3delta (deletion, Other) PMID:22990236
